LS1034
Homo sapiens, Harmonizome dataset Sanger Dependency Map Cancer Cell Line Proteomics

cell line derived from Colorectal Carcinoma Tumour (Cell Model Passports, SIDM00681)

Link: https://cellmodelpassports.sanger.ac.uk/passports/SIDM00681
Set type: cell line
Association: gene-cell line associations by differential expression of genes across cell lines
Measurement: protein expression by mass spectrometry

Higher abundance (100):
- GPRC5A (G protein-coupled receptor class C group 5 member A)
- PREB (prolactin regulatory element binding)
- ZNF384 (zinc finger protein 384)
- ENGASE (endo-beta-N-acetylglucosaminidase)
- POLD1 (DNA polymerase delta 1, catalytic subunit)
- SLC30A9 (solute carrier family 30 member 9)
- PCBD2 (pterin-4 alpha-carbinolamine dehydratase 2)
- ARHGAP36 (Rho GTPase activating protein 36)
- PRKCD (protein kinase C delta)
- CYB5B (cytochrome b5 type B)
- PEX19 (peroxisomal biogenesis factor 19)
- GADD45GIP1 (GADD45G interacting protein 1)
- C2CD5 (C2 calcium dependent domain containing 5)
- SLC12A2 (solute carrier family 12 member 2)
- FAHD1 (FAH domain containing oxaloacetate decarboxylase 1)
- SLC67A1 (solute carrier family 67 member 1)
- VWA8 (von Willebrand factor A domain containing 8)
- GHITM (growth hormone inducible transmembrane protein)
- CHDH (choline dehydrogenase)
- CHID1 (chitinase domain containing 1)
- NDUFA13 (NADH:ubiquinone oxidoreductase subunit A13)
- DNAJA3 (DnaJ heat shock protein family (Hsp40) member A3)
- GLE1 (GLE1 RNA export mediator)
- TST (thiosulfate sulfurtransferase)
- CTDSP1 (CTD small phosphatase 1)
- HDHD3 (haloacid dehalogenase like hydrolase domain containing 3)
- EPS8L3 (EPS8 signaling adaptor L3)
- XXYLT1 (xyloside xylosyltransferase 1)
- IBA57 (iron-sulfur cluster assembly factor IBA57)
- MMS19 (MMS19 cytosolic iron-sulfur assembly component)
- MPDZ (multiple PDZ domain crumbs cell polarity complex component)
- FAT1 (FAT atypical cadherin 1)
- NDUFC2 (NADH:ubiquinone oxidoreductase subunit C2)
- PECR (peroxisomal trans-2-enoyl-CoA reductase)
- EPS8 (EGFR pathway substrate 8, signaling adaptor)
- AK3 (adenylate kinase 3)
- WFS1 (wolframin ER transmembrane glycoprotein)
- ITPR3 (inositol 1,4,5-trisphosphate receptor type 3)
- MED21 (mediator complex subunit 21)
- YARS2 (tyrosyl-tRNA synthetase 2)
- DDX41 (DEAD-box helicase 41)
- HELLS (helicase, lymphoid specific)
- TOR2A (torsin family 2 member A)
- ZGPAT (zinc finger CCCH-type and G-patch domain containing)
- RMDN3 (regulator of microtubule dynamics 3)
- SLC1A5 (solute carrier family 1 member 5)
- ACAA2 (acetyl-CoA acyltransferase 2)
- PAFAH1B1 (platelet activating factor acetylhydrolase 1b regulatory subunit 1)
- PHB1 (prohibitin 1)
- PCCA (propionyl-CoA carboxylase subunit alpha)
- POF1B (POF1B actin binding protein)
- PCK2 (phosphoenolpyruvate carboxykinase 2, mitochondrial)
- LOC105371745
- GFER (growth factor, augmenter of liver regeneration)
- MED20 (mediator complex subunit 20)
- WSCD1 (WSC domain sialate O sulfotransferase 1)
- CCNYL1 (cyclin Y like 1)
- PKP2 (plakophilin 2)
- COQ9 (coenzyme Q9)
- HSD17B4 (hydroxysteroid 17-beta dehydrogenase 4)
- ARMC8 (armadillo repeat containing 8)
- ZNF598 (zinc finger protein 598, E3 ubiquitin ligase)
- STXBP2 (syntaxin binding protein 2)
- TRBV7-6 (T cell receptor beta variable 7-6)
- PDHA1 (pyruvate dehydrogenase E1 subunit alpha 1)
- LONP1 (lon peptidase 1, mitochondrial)
- MRPL34 (mitochondrial ribosomal protein L34)
- TRDN (triadin)
- CLCN3 (Cl-/H+ antiporter 3)
- IRS4 (insulin receptor substrate 4)
- ALG13 (ALG13 UDP-N-acetylglucosaminyltransferase subunit)
- TACC2 (transforming acidic coiled-coil containing protein 2)
- ABCB1 (ATP binding cassette subfamily B member 1)
- HKDC1 (hexokinase domain containing 1)
- NUDT19 (nudix hydrolase 19)
- ETHE1 (ETHE1 persulfide dioxygenase)
- KIAA0319L (KIAA0319 like)
- UQCC2 (ubiquinol-cytochrome c reductase complex assembly factor 2)
- GAPVD1 (GTPase activating protein and VPS9 domains 1)
- TIMM10B (translocase of inner mitochondrial membrane 10B)
- THUMPD3 (THUMP domain 3 tRNA guanosine methyltransferase)
- SPEN (spen family transcriptional repressor)
- PCCB (propionyl-CoA carboxylase subunit beta)
- NDUFS8 (NADH:ubiquinone oxidoreductase core subunit S8)
- NFKB2 (nuclear factor kappa B subunit 2)
- XPO7 (exportin 7)
- GEMIN4 (gem nuclear organelle associated protein 4)
- SLC27A3 (solute carrier family 27 member 3)
- CIB1 (calcium and integrin binding 1)
- MICAL1 (microtubule associated monooxygenase, calponin and LIM domain containing 1)
- SLC9D1 (solute carrier family 9 member D1)
- TMEM238 (transmembrane protein 238)
- MRPL46 (mitochondrial ribosomal protein L46)
- NR2C2 (nuclear receptor subfamily 2 group C member 2)
- STX3 (syntaxin 3)
- NSMCE2 (NSE2 SUMO ligase component of SMC5/6 complex)
- NDUFA12 (NADH:ubiquinone oxidoreductase subunit A12)
- NCOA7 (nuclear receptor coactivator 7)
- GTF3C2 (general transcription factor IIIC subunit 2)
- TGFBI (transforming growth factor beta induced)

Lower abundance (100):
ABCF1 ACOT7 AP1G2 AP3B1 ARMCX3 BIN1 BRINP2 BTF3 BTF3L4 CAB39 CACYBP CBR3 COG8 COPS2 COQ8B CORO7 CSDE1 CSF3 CUL3 DCP1A DERL1 DRAP1 ECT2 EEF1G EIF1
EIF2A EIF3E EIF3K EIF3L EIF4A1 EIF5A EXOC6B EXOSC1 EXOSC10 EXOSC7 GPR45 GTF2I HSP90AB1 HSPA14 IPO5 IQSEC1 KPNA2 LOC100418640 MCM7 MEAF6 MPRIP MSH6 NACA NCALD NCAPH
NCOR1 NLGN1 NSUN2 NUDT9 OGT PAF1 PAK2 PCBP2 PITPNA PNPLA4 POLR1A PPP1CB PSME3 RAD18 RAN RAP2C RFC1 RFC2 RNA5SP229 RPA3 RPL11 RPL12 RPL17 RPL18A RPL9
RPS11 RPS2 SERBP1 SKP1 SNIP1 STAT6 STRN4 SUZ12 SYF2 TAF6 TBC1D20 TEX10 TMEM223 TNPO1 TOMM70 TSG101 TSNAX TXNIP UBE2L3 UBL4A UBR4 USP9X XRCC5 XRCC6 YKT6
